# regulation of insulin secretion involved in cellular response to glucose stimulus

Organism: Homo sapiens
Source: miEAA, miRPathDB GO Biological process mature

microRNAs (1):
hsa-miR-22-3p
